# mid larval arrest

Organism: Caenorhabditis elegans
Source: WormBase phenotype annotations

Animals arrest during the stage between early and late larval development. In C. elegans, mid larval arrest occurs during the L2 to L3 stages of development.

Genes whose perturbation gives this phenotype (15):
- ahcy-1 (Adenosylhomocysteinase): (allele) WBPaper00002829
- ama-1 (DNA-directed RNA polymerase II subunit RPB1): (allele) WBPaper00001073
- ama-2: (allele) WBPaper00001073
- ftt-2 (14-3-3 domain-containing protein;14-3-3-like protein 2): (RNAi) WBPaper00027682
- hsf-1 (Heat shock transcription factor hsf-1): (RNAi) WBPaper00006111
- hsp-3 (Heat shock 70 kDa protein C): (RNAi) WBPaper00026635
- let-275: (allele) WBPaper00001019
- let-277: (allele) WBPaper00001019
- let-387: (allele) WBPaper00002829
- let-502 (Rho-associated protein kinase let-502): (allele) WBPaper00002726; (RNAi) WBPaper00004448
- let-520: (allele) WBPaper00002829
- lin-49 (Protein lin-49): (allele) WB:WBVar00248947
- nuo-2 (NADH dehydrogenase): (allele) WBPaper00002829
- rol-3 (Protein roller-3): (allele) WBPaper00001474
- vps-34 (Phosphatidylinositol 3-kinase catalytic subunit type 3): (allele) WBPaper00002829

Further genes annotated to more specific terms (41):
- acn-1 (Inactive angiotensin-converting enzyme-related protein)
- atp-2 (ATP synthase subunit beta, mitochondrial)
- C34E10.10 (rRNA-processing protein UTP23 homolog)
- C34E10.12 (CHCH domain-containing protein;CX9C domain-containing protein)
- cdk-12 (Cyclin-dependent kinase 12)
- ceh-6 (Homeobox protein ceh-6)
- cel-1 (mRNA guanylyltransferase)
- cid-1 (4Fe-4S ferredoxin-type domain-containing protein)
- cki-1 (Cyclin-dependent kinase inhibitor 1)
- cul-4 (Cullin-4)
- daf-15 (Raptor N-terminal CASPase-like domain-containing protein)
- daf-9 (3-ketosteroid oxygenase;Cytochrome P450)
- ddb-1 (DNA damage-binding protein 1)
- emb-1 (Anaphase-promoting complex subunit emb-1)
- eri-1 (3'-5' exonuclease eri-1)
- ints-6 (VWFA domain-containing protein)
- ire-1 (Serine/threonine-protein kinase;non-specific serine/threonine protein kinase)
- kin-3 (Casein kinase II subunit alpha)
- let-363 (Target of rapamycin homolog)
- let-398
- let-504 (NF-kappa-B-activating protein C-terminal domain-containing protein)
- let-52
- let-60 (Ras protein let-60)
- let-653 (Protein let-653)
- let-661
- let-70 (Ubiquitin-conjugating enzyme E2 2)
- let-765 (Protein strawberry notch homolog)
- let-767 (Very-long-chain 3-oxooacyl-coA reductase let-767)
- let-92 (Serine/threonine-protein phosphatase 2A catalytic subunit)
- mdt-17 (Mediator of RNA polymerase II transcription subunit 17)
- mtm-1 (Phosphatidylinositol-3,5-bisphosphate 3-phosphatase mtm-1)
- nhr-23 (Nuclear hormone receptor family member nhr-23)
- pan-1 (P-granule-associated novel protein 1)
- pek-1 (Eukaryotic translation initiation factor 2-alpha kinase pek-1)
- ruvb-1 (RuvB-like 1)
- sma-8
- trd-1 (Tetratricopeptide repeat-containing protein trd-1)
- vha-5 (V-type proton ATPase 116 kDa subunit a 2)
- vhp-1 (Tyrosine-protein phosphatase vhp-1;protein-tyrosine-phosphatase)
- xbp-1 (X-box-binding protein 1)
- xrn-2 (5'-3' exoribonuclease 2 homolog)

Identifier: WBPhenotype:0001019
Parent terms: is a larval arrest
Child terms with annotated genes: L2 arrest (27); L3 arrest (17)
